# Painful Neuropathy

Organism: Homo sapiens
Source: Rat Genome Database disease ontology annotations
Evidence codes: EXP inferred from experiment; IEP expression pattern; ISO sequence orthology

Genes annotated directly (10):
- CCL2 (C-C motif chemokine ligand 2): ISO PMID:15041200; ISO PMID:22721162
- CDK5 (cyclin dependent kinase 5): treatment, ISO PMID:24659417
- EP300 (EP300 lysine acetyltransferase): ISO PMID:23176208 | treatment, ISO PMID:23176208
- GRIN1 (glutamate ionotropic receptor NMDA type subunit 1): ISO PMID:24659417
- GRIN2A (glutamate ionotropic receptor NMDA type subunit 2A): treatment, ISO PMID:24659417
- GRIN2B (glutamate ionotropic receptor NMDA type subunit 2B): ISO PMID:24659417
- HMGB1 (high mobility group box 1): EXP from CTD PMID:27474498
- THBD (thrombomodulin): EXP from CTD PMID:27474498
- TLR4 (toll like receptor 4): treatment, ISO PMID:18615568
- TNF (tumor necrosis factor): IEP PMID:11376190; ISO PMID:10825476; ISO PMID:18394803; 1 more

Identifier: DOID:9004974
Parent terms: is a neuropathy; is a Pain
